WAY-626975
Homo sapiens, Probes & Drugs

Targets (4):
- CYP2D6 (cytochrome P450 family 2 subfamily D member 6 (gene/pseudogene)): biochemical pActivity 4.85
- CYP3A4 (cytochrome P450 family 3 subfamily A member 4): biochemical pActivity 4.8
- MAPT (microtubule associated protein tau): biochemical pActivity 4.5
- CYP1A2 (cytochrome P450 family 1 subfamily A member 2): biochemical pActivity 5.0
